Disease: Aquagenic palmoplantar keratoderma
Species: Homo sapiens
Database: Orphanet rare diseases and associated genes
Description: A rare skin disease characterized by transient wrinkling of the skin, edema, formation of whitish papules, pruritus, burning sensation, or pain, on the palms and/or soles in response to contact with water. Duration of exposure and water temperature affect the rate of development and intensity of the lesions. The condition is more common in females than in males and frequently occurs in patients with cystic fibrosis.
Identifier: ORPHA:498359
Parent terms: is a Other epidermal disorder

Associated genes (1):
- CFTR (CF transmembrane conductance regulator): candidate gene tested, (not yet assessed)
